# focal segmental glomerulosclerosis 5

Organism: Xenopus laevis
Source: Alliance of Genome Resources disease annotations
Evidence codes: IEA electronic annotation

A focal segmental glomerulosclerosis that has material basis in an autosomal dominant mutation of the INF2 gene on chromosome 14q32.33.

Associated genes (2):
- inf2.S (inverted formin, FH2 and WH2 domain containing S homeolog): implicated via orthology, IEA based on INF2 (Hsa)
- inf2.L (inverted formin, FH2 and WH2 domain containing L homeolog): implicated via orthology, IEA based on INF2 (Hsa)

Identifier: DOID:0111130
Synonyms: FSGS5
Parent terms: is a autosomal dominant disease; is a focal segmental glomerulosclerosis
